Organism: Mus musculus
Source: Gene Ontology annotations
Aspect: biological process
Evidence codes: IEA electronic annotation

Genes annotated directly (2):
- Sod2 (superoxide dismutase 2, mitochondrial): involved in, IEA
- Scgb1a1 (secretoglobin, family 1A, member 1): involved in, IEA

GO term: response to silicon dioxide
Any process that results in a change in state or activity of a cell or an organism (in terms of movement, secretion, enzyme production, gene expression, etc.) as a result of a silicon dioxide stimulus.
Identifier: GO:0034021
Synonyms: response to silica; response to silox
Parent terms: is a response to oxygen-containing compound
